Gene set: tab2
Species: Homo sapiens
Database: Harmonizome dataset GeneRIF Biological Term Annotations
Description: TGF-beta activated kinase 1/MAP3K7 binding protein 2. The protein encoded by this gene is an activator of MAP3K7/TAK1, which is required for for the IL-1 induced activation of nuclear factor kappaB and MAPK8/JNK. This protein forms a kinase complex with TRAF6, MAP3K7 and TAB1, and it thus serves as an adaptor that links MAP3K7 and TRAF6. This protein, along with TAB1 and MAP3K7, also participates in the signal transduction induced by TNFSF11/RANKl through the activation of the receptor activator of NF-kappaB (TNFRSF11A/RANK), which may regulate the development and function of osteoclasts. Studies of the related mouse protein indicate that it functions to protect against liver damage caused by chemical stressors. Mutations in this gene cause congenital heart defects, multiple types, 2 (CHTD2). Alternative splicing results in multiple transcript variants. [provided by RefSeq, May 2014] (NCBI Entrez Gene Database, 23118)
Set type: biological term
Association: gene-biological term associations from literature-supported statements describing functions of genes
Measurement: association by literature curation

Genes (17):
CHUK, EDARADD, ERBB4, IL17A, IL1A, MAP3K5, MAP3K7, MIR23B, NFKB1, NR2C2, TAB1, TAB2, TAB3, TRAF2, TRAF6, TRIM22, TRIM5
